Organism: Homo sapiens
Source: Harmonizome dataset ChEA Transcription Factor Binding Site Profiles (part 1 of 2)
Set type: transcription factor binding site profile
Association: gene-transcription factor binding site profile associations from low-throughput or high-throughput transcription factor functional studies
Measurement: association by data aggregation

Genes (3322):
KIF5C, MAD1L1, ANKRD20A8P, ARAP2, INPP4A, LHFPL7, ENPP7, BRD3, BRAP, SORCS2, SPC24, OR7A17, NFIA, CAPN11, SLC2A9, TEX15, LANCL3, RGMA, CD38, DUSP5, RSF1, TRAF3IP3, RBM33, PGRMC1, RAB7A,
RBM4, ST3GAL1, EHD1, KIF16B, PIWIL4, DNAJB4, METTL15, ZNF609, ACTR2, NRN1, SPATA18, RAD51B, KLRG2, NHLRC3, TUBA3C, TDRP, NIFK, PMVK, SLC7A13, INTS13, FLJ36777, SP3, MAP3K1, PAPSS2, KCNV1,
SRD5A2, ZNF510, AGBL1, MAP3K20, MRGBP, CITED2, PLCB1, FAM9B, FRMPD2B, GRIN2C, ACSM3, HSD3B1, ZNF277, GATA6, TECRL, TOX, GFI1B, HIBCH, PPBPP2, TLR9, C20orf203, FLJ16779, IWS1, PRICKLE1, GFRA1,
ADGRL2, DSCAM, LNX2, FBXO11, PKIG, POC1B, MUM1, CPEB3, PABPC4, SEMA6A, HDAC9, NUS1, JUN, PCGEM1, MEIS2, LOC402644, ESYT2, CYP27C1, SERTAD4-AS1, TRAPPC1, SNX7, TLL1, DDX18, KLHDC4, FZD10,
MKRN9P, ELF1, ATP8A2, SH3BGRL, TAC1, ZNF703, CANT1, PDP1, ELF2, MS4A15, STK17A, LMTK2, B4GALT1, ESD, HECW2, SLC14A2, ACOXL, NKX3-1, GPR12, LOC100133920, BMP4, SRSF6, EBF1, SEM1, FAP,
EFNB1, PASD1, ACSL3, TMC3, SRP72, RIMBP2, MAN2A2, WNK1, ACSS3, DIAPH3, MOCS2, DNAAF9, SHROOM3, PTPN18, DYNC1I2, TRIQK, PPP3CC, POU5F1B, FBXL2, REP15, CCDC174, FNDC9, HSBP1, SH3BP4, TENM2,
CRISPLD1, BMP15, CDK20, MAGI1, PLOD2, ZNF239, RSL24D1, SMIM20, PGAP1, HK2, CXCR2P1, ZNF282, RAB9BP1, MIR504, ALLC, SVEP1, CNOT6, PAG1, TNMD, TFAP2C, DCAF12L1, ACVR1, NRF1, S1PR3, MINDY4,
TSGA10, TPPP, PGCKA1, ACBD6, TMPRSS5, CLTA, GXYLT2, MAGEC3, NEGR1, MIR384, XPR1, CBLN2, COL4A6, HCG22, ELAVL4, RSPO4, MIR2278, RPA3, INSIG2, REXO1L2P, CIB4, IRF2BP2, ABCC8, CSRNP2, PSMF1,
PRKAA2, SORBS1, GPA33, CAMK1D, RASL11B, RP2, TFCP2L1, BTRC, PLEKHG4B, GABRA4, CMPK2, VCAN, LOC284661, FZD8, PRICKLE3, ACP6, MIR1973, GOLPH3, OR8B2, BTBD2, REN, PITPNM3, SNORA59A, KCNIP4, RAB20,
RYBP, ZMYM2, LRMDA, TSPAN1, CHST4, ITIH4, BICD2, PGBD5, MYO18B, SLCO4C1, SP110, FHL2, KCNS3, DAOA, SSX3, PPP1R2P1, LCE4A, SLC41A3, ATRN, SLC38A1, DNAJC27, IL20RA, ZNF485, VPS13D, ODF2L,
ALCAM, ENPEP, WDR5, RPA4, ATP7B, LSM3, RAB6A, NUDT4, SIK3, COX8C, SMOC2, STK10, LOC100130872, MYDGF, ADAMTSL1, LPIN1, IL15, KCNJ2, LAMP5, BORCS6, NUGGC, ANGPTL5, CACNA2D2, CRY1, GMDS,
RPL21P44, TMEM219, FLT1, ZXDA, DLC1, NXPH2, ZNF175, CPAP, MIAT, ESRRG, WDFY3-AS2, DNAH8, RBFOX1, LYPD6, LRRC40, UST, LMBR1L, DMTF1, SLC6A6, ATXN3, FCHO1, MCHR2, SACK1H, ATP5PO, NAT10,
GK2, TRIB2, SLC28A3, BOD1L1, CYP7A1, STAB2, LIMS1, CAPN6, MAP3K2, AASDH, DGKK, CLIC6, SPAG16, CBR4, MAP3K7, NTNG1, SUGCT, NPAS3, C8orf34, GASK1A, CCNQP1, EOLA2, ENC1, MIR320D2, FSTL5,
LOC642846, AHRR, DST, RRAGC, PRSS3, GPHRB, SEMA3D, TMEM156, TEX13B, TRIM62, SRRM2, LOC401052, INHBA, DACH2, NFATC2, TOX3, RGS6, CLMN, HDGFL2, SARS2, SHISA6, SPACA7, SCLT1, MAGED1, ZNF678,
CDC5L, ATG4C, RFTN2, ADRA2C, SEMA3E, LOC728613, RREB1, PDE9A, SAMSN1, TRIM33, LOC729609, ARL4C, DNER, CSNK2A3, SKINT1L, KIF21A, SLC46A2, LOC283856, PHC1, ZHX2, PABPC1P2, ACSS1, MPHOSPH8, TNP1, NSG1,
PPARGC1A, SIM1, RGS4, SNAR-I, TAB3, CLEC4F, TMPRSS11F, WSB1, PIK3CA, MSLN, LRRTM4, SDS, SPRY4, SEC24B, HGSNAT, GORAB, LINC00574, PXDN, TNS1, GPR148, TSPAN9, GOLGA5, HLA-L, PCDH11X, SH2D4A,
SIN3A, UNC5D, RPL38, GRIK1, TJP2, TTTY23, CASZ1, PREX1, HSDL1, ATAD2B, AIPL1, IRX1, ZBTB44, HCCS, CYB5D2, MPLKIP, DOCK5, MRPS35, CAV1, HOXA1, KIAA1210, AADAT, HTR2C, PROC, ASB17,
STK39, MIR548H3, COX10, C6orf118, SSTR2, SOS1, MMADHC, LTV1, GBP6, PILRB, BACE1, ARFGAP3, CALN1, MIR623, WWC3, FBXO16, TUBG1, TRPC1, GPR15LG, STN1, LOXL1, ANAPC1, RBMX, RIPK2, TBX3,
RAP2C, DNASE2, PSCA, VPS13B, RNF217-AS1, CYSLTR1, RPS2P32, IRS2, ERICH1, TSTD2, DLEU7, LRBA, SLC29A1, BPIFB1, NUF2, TBX18, DEFA4, ZNF19, HSF2BP, KCNE1, BEND5, ZNF518B, RAI2, LMNTD2, TUSC3,
ANOS1, OGT, CLEC7A, HAAO, SALL3, TOR1B, CCDC190, WNT3, DENND1A, AKAP9, EID2, ZNF420, GPR143, TGFBR2, GDF1, HIC2, DACT2, CAPZA2, NOTCH4, CYP2R1, LINC00469, LRATD2, MN1, OPHN1, A2ML1,
PTCHD1, RBMS1, LOC653486, ATF7IP, CELF4, ABLIM2, AJM1, TCF12, TWIST2, SNORD50B, PMAIP1, KCNA1, GNAS, ZC3H18, NRXN3, POLR2M, SPINK14, RPN1, FBXO15, UGT1A8, OLIG2, RFX6, CEACAM8, ADAMTS6, FANCC,
TSPAN2, CMIP, TXNDC5, SBNO2, CRACR2A, PYCR2, PJA1, FKBP5, SPART, KLRB1, ZNF281, CSNK1E, SETD9, HK3, PCDH10, LSM7, MPHOSPH9, IDH3G, TTC24, SYCP1, CREB5, CDRT7, TNFRSF10A, DCAF8L1, TMT1A,
SCYL3, OR10C1, RPS24, DDX1, CARD11, MAGEB16, CNGA3, ATXN7, LACC1, USH2A, RERE, SRFBP1, CDC42BPA, FLJ42627, MOB3B, KLHDC7A, NOC3L, PTCHD4, CNTNAP4, RGN, ADPRHL1, PTPN13, NCALD, INHBB, ROCK2,
LILRB1, HGFAC, MIXL1, HTRA3, TRPS1, CAPG, KC6, LMO2, MSX1, LRRC36, MBOAT1, DHX15, KIAA0040, STXBP6, FRG1, PARM1, ZC3H3, EN1, KIF3A, ATXN3L, FOXF1, CEP85L, IL1A, TLE3, TTC27,
RERG, UBIAD1, FHIT, SEZ6L, SCARNA5, SERHL, TXNL1, WNT10A, COL25A1, SPANXA2, NIPAL2, KCNN2, LOC286359, MYOM2, LHX3, ETNPPL, VEGFC, STARD4, CBFA2T2, RASGEF1A, GOLGA2P5, RAB27A, GRB2, ABAT, SIN3B,
THSD1, TXNDC17, MIR183, SMIM21, DDX60L, FLNB, ABCG1, XPA, MED17, MIR1538, SOCS6, TRAPPC9, DFFB, QKI, DDX3X, FLRT2, CRAMP1, SLIT3, FGF12, CKS2, GRIP2, IRAK1BP1, CFAP69, NFIB, TJP1,
TUBGCP3, ETAA1, MGMT, IL36A, FOXI1, TRIL, SCARNA9L, DLG2, BMPR2, SSMEM1, SNED1, GOLGA6L6, NAALADL2, CPXCR1, ANGPTL3, LRP6, LINC02902, NR3C2, THUMPD3, IPCEF1, BAZ1B, PUS7, EPHX2, CAPN8, LEKR1,
SOWAHB, CTPS2, AMELX, SNORA80B, MCC, ZNF138, MICOS10, NPFFR1, UTRN, WDR4, DRC12, ZNF283, CPEB2, ZNF608, DEFB116, SFPQ, LSM14A, ZNF615, KLHL8, GAL, GPAM, COL21A1, JAG1, MIR873, FZD9,
TMEM154, EDN3, GYPE, MIR2054, SUDS3, MFHAS1, PRKCQ, CA5A, EPHB1, LUZP4, RAI14, BCL2A1, GATA2, TLL2, CFAP299, NHLH2, GADD45GIP1, GOLGA8DP, MIR23B, TRIM22, CCNI, ENOX2, KLK10, SLC7A1, TMEM164,
IVNS1ABP, IL33R, CTNNB1, IGSF5, NCOA6, SFRP2, ANKRD50, UBE3B, USP24, MTCL1, LEFTY2, VSTM5, SNX29, CCDC27, AFF2, PPM1K, ZNF251, FBXO47, FXYD2, GLIS3, SLC6A1, ST8SIA2, LRRK2, MGC27382, VTCN1,
CCNG2, KMT2A, KATNAL2, WNT5A, CHD2, TBC1D3P1-DHX40P1, PGPEP1, CYP1B1, GARIN2, ERC2, HTR4, ATXN7L1, DIRC3, IL20RB, ELP3, SLC2A12, FAM135A, BLK, FOXL1, COL6A6, FZD1, ID2B, SLC6A10P, ORM1, CCDC25,
MYO3B, ZNF385B, CAT, ELOA, THAP12, LINC03040, FOXD1, ZC3H12B, RPL23AP53, HTN3, NBPF3, EGFL7, DDX11, FUBP1, POU4F1, CEBPD, RFXAP, ZNF707, GALR1, TP53BP2, FOXD4L1, SPATS2L, KCNE2, MAF, TARBP1,
NR3C1, SDC1, ADD2, LOC100130331, LOC646214, OR4X1, PPP1R12B, SPON2, CAMK2D, CLEC3B, PNMA1, EPGN, CSRNP3, SNORD66, ZNF569, LIMD1, KLHL29, GFRAL, TMEM74, STAC2, PCGF3, XRN1, PHACTR1, ENPP5, RHOBTB3,
DCUN1D4, CPQ, ADRB1, E2F6, MTM1, IER3IP1, MIR1203, INPP5A, CTTN, LAMC2, GGTLC1, TCERG1L, KSR2, PIAS1, NOL11, DNASE1L3, ATP5MC3, GABRQ, LINC00472, PSEN2, PRKCD, DCPH1, RAP2B, USP31, DNAL1,
TNFSF15, PECR, SPATA6, TMEM181, CCDC169, EXOC6B, THOC1, TRAM1, BPIFB4, IL12RB2, ST18, DOCK9, STAC3, ARID1B, TRIM43B, MRPS27, IGF2BP1, VPS16, SSH2, RCN1, SVOPL, ABCA4, EPN2, ZNF517, CPLX1,
MYADML, ATF2, APEX2, CCDC63, WDR7, ZNF148, PIWIL1, SRPK2, IGFBP7, POLD4, RNF175, TOP1P1, ATP6AP2, TLCD3A, MAGEA9, FANCL, GLRB, CTNNBL1, PARVG, ZNF579, TRIML1, ANKRD49, GALNT7, SLC25A12, NDFIP1,
XKR9, AKAP8, MAP3K9, LINC01600, PAF1, FGD2, PLEKHS1, CDK15, RAP1GAP, COX14, ABHD6, NDUFA10, SERGEF, BOC, FCSK, SASH1, SCARNA3, B3GALT1, FBXO31, HCCAT5, ZNF236, UFSP2, CPSF2, SPTSSA, TFDP2,
LOC654342, TMIGD2, RGS20, FLI1, AFF3, SP100, DLG5, SPIC, GFOD3P, NOL10, MFSD11, VAV3, LRRC1, ZZZ3, KCNK5, ARL9, MTX2, DOCK8, TNRC18, PCMTD1, MIR222, BCAP31, RIC8B, LEUTX, B9D1,
LARP6, ARHGAP11B, SDK1, SLC1A3, MIR26A1, TTC23L, COBL, RUNDC3A, SCN8A, LFNG, BNIP3, TBK1, ADAM29, BARX1, TCF7L2, PTN, SOX8, DCP1B, LOC441454, SRMS, CCT8L2, ITM2C, MUC1, ABCA12, EFNA2,
CCP110, SPATA13, HEATR5A, CYP2J2, HDDC2, INSYN1, ARHGAP44, CD1D, WDR1, LRIG2, LSM4, MIR455, CCDC158, CAMSAP3, NDUFA12, FOXF2, BDH1, LCOR, MYO5B, SNAPC3, GALNTL6, ZDHHC7, DLGAP2, RAP1GDS1, FSTL4,
SBNO1, FAM149A, SYK, RHOB, NKD2, FAM156A, ZCCHC4, FGF18, KIT, GPC6, MST1L, MIR320C2, S100A11, DIS3L2, SOD3, DMBT1, IKZF1, SLCO4A1, SLC10A6, SARAF, CCDC91, IFNGR1, TBX15, RPH3A, DELE1,
VSIG10, RIMS4, CYTH1, SERP2, IRF2BPL, SLC44A2, TGM5, TFF3, PCTP, SNX31, MB21D2, GOLGA6L1, CELSR1, FOXJ2, ZC3H14, FAM47A, SIL1, DTL, DPF1, TLK1, CCDC14, DTNBP1, AXDND1, FOSL2, BCL6,
EPHA5, UQCRH, SBF2, KBTBD8, HNRNPD, ACKR3, SLC9A8, TMEM106B, SRRM4, C11orf87, ABCC1, L3MBTL4, FMR1-AS1, LINC03124, ACTB, CNN3, DCLK2, WFIKKN1, SNORD56B, UBE2MP1, MIR675, SPIN1, STRBP, DSCR4, FAF2,
TMEM45B, OSGIN1, CALB2, CLIC4, MTA3, RCVRN, NCEH1, ROBO2, TPGS2, ABCA1, NFAM1, VPS13C, TGFBR3, ZMYM4, SAXO2, CADM1, ERGIC1, MIR2114, CNKSR2, JARID2, DNAJC3, KDM4C, SALL1, CRIPAK, IVD,
SERPINA1, SIRAL1, LGSN, GBE1, TPD52, COX7B2, ARL4A, BCLAF3, AWAT2, DNAJA4, NT5E, FJX1, BRINP3, PPARG, LMBRD1, MTHFD1L, UVSSA, HOXD1, C9orf153, C1orf53, GOLPH3L, SNORD59B, HPSE2, EBF4, ADGRF5,
TSC22D2, CLXN, ZNF787, WDR5B, FUNDC2P2, PPARD, CTBP2, GPRC5B, PTRHD1, AFG3L2, SOX9, PTPRJ, SMAP1, SYNE1, DEGS1, ERAL1, EBF2, SUCLG2, G2E3, AMFR, CDH9, TFDP3, LIMS3, STUM, MRPL46,
NLRP11, PSPC1, CHRDL1, DTWD2, PPP1R9A, EDN2, MAOA, TMEM163, PAK3, ALDH8A1, IRF7, IQGAP2, KIAA0513, MGAT4C, PTPRN2, NECTIN1, LINC00293, GSTZ1, LHX1, CXCL2, POGK, CDCP2, EPS15, BNC2, CTSC,
CORO2B, PREX2, MIR1289-2, UBE2V2, SPATA17, MS4A4A, CLN8, LHFPL4, FBXO3, ZCCHC7, TYW1, SPATS1, FAM20C, CHST12, YTHDC2, CCDC54, TNFSF9, DUSP22, MIR548I2, MT3, POLN, TRIP13, SLC35F1, UBE3D, SPARC,
INSYN2B, FIGN, MUC4, ATF7IP2, CFAP184, HS3ST3A1, INO80D, SNCA, GJA3, VIPR1, FAM133A, ARL5C, LOC643486, PLS3, MND1, MIR920, CEP72, SH3BP2, COL28A1, CHST11, PSG11, LRP1B, BCOR, PLSCR1, TIAM2,
TNFRSF10D, TXLNB, ARHGAP6, SNX25, TMEM72, MIR1976, MSLNL, ZNF525, NWD2, MAB21L4, KLRA1P, AZIN1, ATPSCKMT, MNAT1, TBC1D22B, CNPY1, MFF, ZNF503-AS2, GSDMD, FYB2, MOCS1, FDX1, CXorf38, COQ7, IL1RAPL2,
TMEM170B, IL37, RUNX1-IT1, NALCN, SEC61B, CLPTM1L, TGM3, KCNA5, C1QTNF9B, SUCLA2, MIR326, OR11H6, DYSF, RIMS1, RAPGEF5, NTRK2, COMMD9, MIR1228, TBX5, MIR99AHG, HIGD1C, IQGAP3, PLEKHO2, OMA1, PCNP,
YWHAB, EDEM1, ADI1, FOXN1, LINC00310, ASB3, F7, CRYBG1, MOXD1, PPP2R3A, ASAP1-IT1, RGS18, SHOC1, GDF15, MAP2, PRSS53, MEGF10, DLG3, FGGY, GOLGA8A, LATS2, LOC1720, CEP44, S100A9, ARHGEF10,
ARHGAP21, CAND1, CBLB, FAM47C, WDR27, UBE2DNL, PPOX, NDST4, KIF12, ATP2A2, ZNF704, LARS2, PRSS1, XAGE5, MIA3, ATG4A, LRRC4C, WDR13, SGCG, ICMT, PCED1B, FGG, INPP5D, SUMF1, LGALS14,
PDS5B, DCHS2, MIR591, CHRNE, ANKRD33B, CMTR1, SLITRK6, ZNF524, ESRG, GRIA3, IQGAP1, ANKRD30BL, ANXA2, SAMD12, FHIP2A, KLHL20, SRI, MCTP2, SYTL4, H3-5, ZNF644, NUDCD3, VRK2, NSD2, ANGPTL4,
KCNK16, ANXA6, LYPLAL1, NUDT3, QTRT1, ANK2, UBALD1, PKIA, RARB, ACAP2, ADGRD1, PPP2R2D, SHH, SYT4, OSBPL10, SLC25A43, ADAM7, ADPGK, RAB24, CD101, LITAF, FAXDC2, DEFB128, CCT6B, TEX11,
RPS6KC1, RDH14, MTUS1, POLRMT, MAGEB18, SP9, IRX2-DT, SCRT1, KIF4A, GNAO1, CRYGN, SCNN1G, WASF3, RNF144A, ZFP92, ECHDC2, UCHL1, GLRX3, SLC25A51P1, GALK2, ASB8, PXDC1, PAPLN, FBXL18, COL6A4P2,
PCLO, PPP3CA, STOML3, KCNK10, MIR548B, NOM1, MGAT5, BASP1-AS1, EGFR, C5orf46, ATP10B, ANKRD20A4P, TMEM167A, EPAS1, TMTC3, NFASC, RTL4, SLITRK4, BBS10, MS4A8, RASGRP1, BTD, PAPOLA, CDKL5, COL6A3,
GBA2, PCDH17, CHRNB4, YTHDF3, UNC13C, PHF24, SOX14, EVC2, ZNF766, SKOR1, OSR1, USP49, LMO7, QDPR, CTAGE1, KRTAP10-12, DKK2, GYS2, GPX2, PCOLCE2, GIMAP6, ARHGEF37, LINC00474, NACA4P, LAMA4,
ATP2C1, GLT1D1, COX6C, LARP4, EHF, MIR421, FARSA, SNTG2, CATSPER2, RAMP3, IQCK, CSMD1, LINC01599, SUPT20HL2, SERTAD2, LOXL4, LARGE1, ZAP70, NT5C1B, SH3PXD2B, STAU2, ASAH2, LINC00052, MGC72080, RS1,
HSP90AB1, FMO9P, CENPC, C10orf105, LINC00593, FAM169A, FAM13A, ERI1, ACCSL, THBS2, VANGL1, CYTH3, VRK1, ATP6V1E2, CFAP300, PDZRN3, RPSAP52, ANAPC10, ERICH3, HDLBP, HUS1B, CH25H, KLK6, CFAP47, CLSTN2,
PRMT2IP, ACTBL2, CSK, IRS4, EML1, TEC, PGM5P2, OPLAH, CXorf49, MIR585, KDF1, MIR99B, MATN1, PPM1H, MYO16, STMP1, ATG12, MIR595, POLQ, PGM2, MEAK7, GRM8, HS3ST5, DCT, SEC14L3,
ZUP1, FAM169BP, DLK1, SRSF10, LINC00588, TAOK3, MACROD2, CRISP1, FAT1, TP53TG3B, FAM8A1, GYPB, N4BP1, ARHGAP27, CPNE5, NTF3, NEK1, TEAD1, ZMAT3, RCE1, IRF4, COL9A3, INPP5F, DIPK2A, SNRNP48,
OCRL, RXFP2, MID1, MIR1208, EMX2, KIF4B, FAM184A, LINC01558, WNT9B, CLASP1, ZNF784, HNF1B, EMSY, PAH, RNF215, NUDT7, RNF168, DAP, MFAP3, TNNI3K, GFRA2, ZNF883, SLC15A4, MAPK4, ARSB,
FBXO6, TEAD4, SLC5A5, SCMH1, OSTM1, COLEC12, NIPAL1, CAMSAP1, VPS26A, ATP10D, ITLN2, CREB3, TTTY15, PIEZO2, UBE2H, TUBB7P, GCFC2, TP53INP2, ANXA5, TSPAN8, DTNA, EIF3M, RASA2, TRIAP1, GAK,
GLI2, TEX13A, ITGA6, PELI1, TRAM2, ABCE1, GCN1, EXOC4, KCNT1, PABIR2, DIDO1, UBR2, SHB, PRSS12, ZNF462, DIO1, LUZP2, DSPP, SULT1C3, HACL1, NPHP4, SLC39A1, PGRMC2, CDH20, RAP1GAP2,
CALM1, NMBR, GLOD5, SMG6, ETV7, CXCR2, GATA3, NMS, TRAF6, LAMC1, SEC61A1, SPRY3, LINC00158, LRP1, OR5AK2, INTS10, GGTA1P, TTLL4, MRGPRG, CHD9, ANK3, DPYSL5, ID2, TMEM132D, ZXDB,
ADAMTSL3, TEX29, PA2G4, VWA3B, PHKG2, ACAD10, OR5V1, OLFM1, GPD2, PKNOX1, ORMDL3, OR11H4, KCNE5, SDK2, GREB1L, GNAQ, NCF1B, TPCN2, ALPP, NUAK2, KRT40, PARP12, STS, GOLGA6L9, MDFI

Gene set: RUNX2-22187159-PCA-HUMAN
Study: PMID:22187159
